Gene class: Elevated expression in Enterocytes (cell type) (part 1 of 2)
Species: Homo sapiens
Database: Human Protein Atlas

Genes (921):
- A1CF: (cell type enhanced, 259.2 nCPM)
- AADAC: (group enriched, 457.0 nCPM)
- ABCB1: (cell type enhanced, 630.7 nCPM)
- ABCD1 (ATP binding cassette subfamily D member 1): (cell type enhanced, 52.1 nCPM)
- ABCG2: (group enriched, 267.3 nCPM)
- ABCG5 (ATP binding cassette subfamily G member 5): (group enriched, 47.6 nCPM)
- ABCG8: (group enriched, 54.4 nCPM)
- ABHD14A-ACY1: (cell type enhanced, 9.4 nCPM)
- ABHD6: (cell type enhanced, 136.7 nCPM)
- AC004556.3: (cell type enhanced, 60.7 nCPM)
- AC007325.2: (cell type enhanced, 8.9 nCPM)
- ACAA1 (acetyl-CoA acyltransferase 1): (cell type enhanced, 407.7 nCPM)
- ACAA2: (cell type enhanced, 199.2 nCPM)
- ACADS: (cell type enhanced, 385.9 nCPM)
- ACBD4: (cell type enhanced, 62.3 nCPM)
- ACE: (group enriched, 90.1 nCPM)
- ACE2: (cell type enhanced, 264.8 nCPM)
- ACHE: (cell type enhanced, 122.4 nCPM)
- ACKR2: (cell type enhanced, 10.9 nCPM)
- ACO2: (cell type enhanced, 479.4 nCPM)
- ACOT7: (cell type enhanced, 172.1 nCPM)
- ACOT8 (acyl-CoA thioesterase 8): (cell type enhanced, 97.7 nCPM)
- ACOX1 (acyl-CoA oxidase 1): (cell type enhanced, 347.2 nCPM)
- ACOX2: (cell type enhanced, 38.5 nCPM)
- ACSF2: (cell type enhanced, 110.6 nCPM)
- ACSL5 (acyl-CoA synthetase long chain family member 5): (cell type enhanced, 943.9 nCPM)
- ACY1: (group enriched, 126.3 nCPM)
- ACY3: (cell type enhanced, 231.0 nCPM)
- ADAMTSL5: (cell type enhanced, 11.7 nCPM)
- ADAP1: (cell type enhanced, 43.3 nCPM)
- ADCK5: (cell type enhanced, 36.5 nCPM)
- ADGRG7: (cell type enhanced, 135.5 nCPM)
- ADIRF (adipogenesis regulatory factor): (cell type enhanced, 10459.6 nCPM)
- ADM2: (cell type enhanced, 7.8 nCPM)
- ADTRP: (cell type enhanced, 199.2 nCPM)
- AFMID: (cell type enhanced, 230.5 nCPM)
- AGMAT: (cell type enhanced, 41.0 nCPM)
- AGMO: (cell type enhanced, 191.2 nCPM)
- AGPAT2: (cell type enhanced, 1290.7 nCPM)
- AGR3: (cell type enhanced, 1250.7 nCPM)
- AICDA: (cell type enhanced, 2.2 nCPM)
- AK4P3: (cell type enhanced, 31.8 nCPM)
- AKAP19: (cell type enhanced, 442.7 nCPM)
- AKR1A1: (cell type enhanced, 812.2 nCPM)
- AKR1B10: (cell type enhanced, 304.0 nCPM)
- AKR1C3: (cell type enhanced, 515.0 nCPM)
- AKR7A2 (aldo-keto reductase family 7 member A2): (cell type enhanced, 242.6 nCPM)
- AKR7A3: (group enriched, 954.9 nCPM)
- AKR7L: (cell type enhanced, 59.6 nCPM)
- ALDH16A1: (cell type enhanced, 23.8 nCPM)
- ALDOB: (cell type enriched, 19887.7 nCPM)
- ALPI: (cell type enriched, 326.1 nCPM)
- AMDHD2: (cell type enhanced, 54.9 nCPM)
- AMN: (cell type enhanced, 1882.7 nCPM)
- ANGPTL4: (cell type enhanced, 585.5 nCPM)
- ANKRD40CL: (cell type enhanced, 289.3 nCPM)
- ANKRD9: (cell type enhanced, 118.6 nCPM)
- ANO9: (cell type enhanced, 109.8 nCPM)
- ANPEP: (cell type enriched, 6494.6 nCPM)
- ANXA13: (cell type enhanced, 128.6 nCPM)
- AOC1 (amine oxidase copper containing 1): (cell type enhanced, 939.7 nCPM)
- AP1M2: (cell type enhanced, 148.3 nCPM)
- AP1S1: (cell type enhanced, 208.9 nCPM)
- APOA1: (group enriched, 17976.9 nCPM)
- APOA4: (cell type enriched, 10360.3 nCPM)
- APOB: (group enriched, 1716.3 nCPM)
- APOBEC1: (cell type enriched, 161.8 nCPM)
- AQP11: (cell type enhanced, 61.7 nCPM)
- AQP12A: (cell type enhanced, 1.6 nCPM)
- AQP7 (aquaporin 7): (cell type enhanced, 191.1 nCPM)
- ARHGDIG: (cell type enhanced, 47.6 nCPM)
- ARHGEF16: (cell type enhanced, 76.1 nCPM)
- ARL14: (cell type enhanced, 165.7 nCPM)
- ARL6IP4: (cell type enhanced, 175.8 nCPM)
- ARPC4-TTLL3: (cell type enhanced, 13.6 nCPM)
- ARSA: (cell type enhanced, 90.4 nCPM)
- ARSL: (cell type enhanced, 48.9 nCPM)
- ASAH2: (group enriched, 25.7 nCPM)
- ASL (argininosuccinate lyase): (cell type enhanced, 239.4 nCPM)
- ASPA: (cell type enhanced, 78.7 nCPM)
- ASS1: (cell type enhanced, 617.9 nCPM)
- ATG4D (autophagy related 4D cysteine peptidase): (cell type enhanced, 112.9 nCPM)
- ATOX1: (cell type enhanced, 683.6 nCPM)
- ATP1A1: (cell type enhanced, 1869.7 nCPM)
- ATP5F1D: (cell type enhanced, 1696.4 nCPM)
- ATP5MC3: (cell type enhanced, 1330.1 nCPM)
- ATP5ME: (cell type enhanced, 2035.5 nCPM)
- B2M: (cell type enhanced, 5902.7 nCPM)
- B3GNT3 (UDP-GlcNAc:betaGal beta-1,3-N-acetylglucosaminyltransferase 3): (cell type enhanced, 96.9 nCPM)
- B3GNT7: (cell type enhanced, 82.2 nCPM)
- B4GALNT2: (cell type enhanced, 50.0 nCPM)
- BAIAP2L2: (cell type enhanced, 211.1 nCPM)
- BAK1: (cell type enhanced, 55.4 nCPM)
- BATF2: (cell type enhanced, 17.5 nCPM)
- BCL2L15: (cell type enhanced, 144.5 nCPM)
- BDH2: (cell type enhanced, 77.5 nCPM)
- BDKRB2: (cell type enhanced, 1.0 nCPM)
- BEST4: (cell type enhanced, 115.8 nCPM)
- BIRC3: (cell type enhanced, 1048.9 nCPM)
- BLOC1S1: (cell type enhanced, 898.2 nCPM)
- BLVRB: (cell type enhanced, 925.2 nCPM)
- BMP3: (cell type enhanced, 28.1 nCPM)
- BNIP5: (cell type enhanced, 851.4 nCPM)
- BPHL: (cell type enhanced, 94.5 nCPM)
- BPNT1: (cell type enhanced, 61.1 nCPM)
- BRINP3: (cell type enhanced, 258.5 nCPM)
- BST1: (cell type enhanced, 75.9 nCPM)
- BTNL3: (cell type enhanced, 264.1 nCPM)
- BTNL8: (group enriched, 415.1 nCPM)
- C11orf24: (cell type enhanced, 182.6 nCPM)
- C11orf86: (group enriched, 498.5 nCPM)
- C17orf78: (cell type enhanced, 16.3 nCPM)
- C19orf12 (chromosome 19 open reading frame 12): (cell type enhanced, 160.2 nCPM)
- C19orf33: (cell type enhanced, 1591.9 nCPM)
- C1orf115: (cell type enhanced, 251.8 nCPM)
- C1orf210: (cell type enhanced, 121.2 nCPM)
- C1QTNF12: (group enriched, 210.0 nCPM)
- C20orf202: (cell type enhanced, 1.7 nCPM)
- C2CD2L: (cell type enhanced, 32.5 nCPM)
- C3orf85: (cell type enriched, 940.1 nCPM)
- C6orf136: (cell type enhanced, 40.2 nCPM)
- CA13: (cell type enhanced, 157.4 nCPM)
- CA7 (carbonic anhydrase 7): (cell type enhanced, 103.6 nCPM)
- CALML4: (cell type enhanced, 18.0 nCPM)
- CAPN5: (cell type enhanced, 89.6 nCPM)
- CARD10: (cell type enhanced, 41.9 nCPM)
- CARD16: (cell type enhanced, 95.7 nCPM)
- CASP1 (caspase 1): (cell type enhanced, 94.8 nCPM)
- CASP5: (cell type enhanced, 21.4 nCPM)
- CASP7: (cell type enhanced, 103.4 nCPM)
- CATSPERG: (cell type enhanced, 68.1 nCPM)
- CBLC: (cell type enhanced, 208.1 nCPM)
- CBR1: (cell type enhanced, 1118.0 nCPM)
- CBS: (group enriched, 5.3 nCPM)
- CCDC195: (cell type enhanced, 1.0 nCPM)
- CCDC68: (cell type enhanced, 114.2 nCPM)
- CCL15: (cell type enhanced, 19.2 nCPM)
- CCL20: (cell type enhanced, 349.9 nCPM)
- CCL25: (group enriched, 660.7 nCPM)
- CCNG1: (cell type enhanced, 235.9 nCPM)
- CCRL2: (cell type enhanced, 16.0 nCPM)
- CD2AP: (cell type enhanced, 647.5 nCPM)
- CD68: (cell type enhanced, 171.4 nCPM)
- CD74: (cell type enhanced, 4957.0 nCPM)
- CD82: (cell type enhanced, 223.6 nCPM)
- CDA: (cell type enhanced, 158.7 nCPM)
- CDC42EP5 (CDC42 effector protein 5): (cell type enhanced, 5.5 nCPM)
- CDCA3: (cell type enhanced, 60.2 nCPM)
- CDH17: (cell type enhanced, 556.2 nCPM)
- CDHR2 (cadherin related family member 2): (group enriched, 1082.5 nCPM)
- CDHR5: (group enriched, 47.0 nCPM)
- CDKN2B (cyclin dependent kinase inhibitor 2B): (cell type enhanced, 201.6 nCPM)
- CDX1: (cell type enhanced, 175.8 nCPM)
- CDX2 (caudal type homeobox 2): (cell type enhanced, 216.6 nCPM)
- CEACAM18: (cell type enriched, 41.3 nCPM)
- CEACAM20 (CEA cell adhesion molecule 20): (group enriched, 110.4 nCPM)
- CENPV: (cell type enhanced, 93.1 nCPM)
- CES2: (cell type enriched, 571.3 nCPM)
- CES3: (cell type enhanced, 64.1 nCPM)
- CFDP1: (cell type enhanced, 597.6 nCPM)
- CGN: (cell type enhanced, 167.0 nCPM)
- CHCHD10: (cell type enhanced, 1161.4 nCPM)
- CHDH: (cell type enhanced, 66.8 nCPM)
- CHMP1B: (cell type enhanced, 2.7 nCPM)
- CHMP2A: (cell type enhanced, 550.3 nCPM)
- CHMP4B (charged multivesicular body protein 4B): (cell type enhanced, 564.6 nCPM)
- CHMP4C (charged multivesicular body protein 4C): (cell type enhanced, 86.4 nCPM)
- CHP1: (cell type enhanced, 493.5 nCPM)
- CHP2: (cell type enhanced, 581.6 nCPM)
- CHRNA7: (cell type enhanced, 15.3 nCPM)
- CHST5: (cell type enhanced, 26.8 nCPM)
- CIDEB: (cell type enhanced, 3.9 nCPM)
- CIDEC: (group enriched, 321.6 nCPM)
- CISD1 (CDGSH iron sulfur domain 1): (cell type enhanced, 501.3 nCPM)
- CISD3: (cell type enhanced, 51.5 nCPM)
- CIST1: (cell type enhanced, 58.3 nCPM)
- CKMT1A: (cell type enhanced, 71.2 nCPM)
- CKMT1B: (cell type enhanced, 110.2 nCPM)
- CLCN2: (cell type enhanced, 28.3 nCPM)
- CLDN15: (cell type enhanced, 563.9 nCPM)
- CLDN3: (cell type enhanced, 2815.1 nCPM)
- CLDN4: (cell type enhanced, 1748.9 nCPM)
- CLDN7 (claudin 7): (cell type enhanced, 52.9 nCPM)
- CLRN3: (cell type enhanced, 156.9 nCPM)
- CMBL: (cell type enhanced, 716.7 nCPM)
- CNDP2 (carnosine dipeptidase 2): (cell type enhanced, 605.8 nCPM)
- CNKSR1: (cell type enhanced, 62.0 nCPM)
- COL17A1: (cell type enhanced, 121.0 nCPM)
- COMMD3-BMI1: (cell type enhanced, 1.8 nCPM)
- COMTD1: (cell type enhanced, 391.1 nCPM)
- CORO1B: (cell type enhanced, 239.0 nCPM)
- CORO2A: (cell type enhanced, 242.6 nCPM)
- COX4I1: (cell type enhanced, 3310.7 nCPM)
- COX5A: (cell type enhanced, 1107.1 nCPM)
- COX5B: (cell type enhanced, 2408.2 nCPM)
- COX6A1: (cell type enhanced, 443.9 nCPM)
- COX6B1: (cell type enhanced, 1982.1 nCPM)
- COX7B: (cell type enhanced, 1271.6 nCPM)
- COXFA4L3 (cytochrome c oxidase associated subunit FA4L3): (cell type enhanced, 2603.8 nCPM)
- CPO: (cell type enriched, 393.3 nCPM)
- CPTP: (cell type enhanced, 65.5 nCPM)
- CRACD: (cell type enhanced, 432.2 nCPM)
- CRAT: (cell type enhanced, 142.3 nCPM)
- CREB3L3: (group enriched, 460.1 nCPM)
- CRIP1: (cell type enhanced, 4887.8 nCPM)
- CRYL1: (cell type enhanced, 574.8 nCPM)
- CST3: (cell type enhanced, 3917.2 nCPM)
- CTSD: (cell type enhanced, 19.7 nCPM)
- CUBN (cubilin): (group enriched, 928.6 nCPM)
- CXADR: (cell type enhanced, 530.9 nCPM)
- CYB5A: (cell type enhanced, 1661.0 nCPM)
- CYBRD1: (cell type enhanced, 872.6 nCPM)
- CYC1: (cell type enhanced, 490.4 nCPM)
- CYP27A1 (cytochrome P450 family 27 subfamily A member 1): (cell type enhanced, 225.7 nCPM)
- CYP2C18: (cell type enhanced, 12.4 nCPM)
- CYP2C19: (cell type enhanced, 21.8 nCPM)
- CYP2D6: (group enriched, 212.7 nCPM)
- CYP2J2: (cell type enhanced, 149.6 nCPM)
- CYP2S1: (cell type enhanced, 58.4 nCPM)
- CYP3A4: (group enriched, 2039.8 nCPM)
- CYP3A5: (cell type enhanced, 1916.0 nCPM)
- CYP4F12: (cell type enhanced, 171.0 nCPM)
- CYP4F2: (group enriched, 209.3 nCPM)
- DAB1: (cell type enhanced, 640.7 nCPM)
- DALRD3 (DALR anticodon binding domain containing 3): (cell type enhanced, 172.2 nCPM)
- DDC (dopa decarboxylase): (cell type enhanced, 32.7 nCPM)
- DDT: (cell type enhanced, 573.3 nCPM)
- DDX19B: (cell type enhanced, 9.9 nCPM)
- DEGS2: (cell type enhanced, 268.4 nCPM)
- DEPDC7: (cell type enhanced, 45.1 nCPM)
- DGAT1: (cell type enhanced, 21.0 nCPM)
- DGKA: (cell type enhanced, 96.8 nCPM)
- DGKQ: (cell type enhanced, 33.3 nCPM)
- DHDH: (cell type enriched, 224.3 nCPM)
- DHPS: (cell type enhanced, 34.4 nCPM)
- DHRS11: (cell type enhanced, 10.7 nCPM)
- DHRS4 (dehydrogenase/reductase 4): (cell type enhanced, 36.4 nCPM)
- DHRS7: (cell type enhanced, 789.5 nCPM)
- DISP2: (cell type enhanced, 19.8 nCPM)
- DMAC2 (distal membrane arm assembly component 2): (cell type enhanced, 94.8 nCPM)
- DMBT1: (cell type enhanced, 142.7 nCPM)
- DNAJC22: (cell type enhanced, 67.3 nCPM)
- DNAJC25-GNG10: (cell type enhanced, 7.8 nCPM)
- DNASE1: (cell type enriched, 688.3 nCPM)
- DNPEP (aspartyl aminopeptidase): (cell type enhanced, 205.5 nCPM)
- DNPH1: (cell type enhanced, 713.3 nCPM)
- DOK4: (cell type enhanced, 99.4 nCPM)
- DOLPP1: (cell type enhanced, 40.4 nCPM)
- DPEP1: (group enriched, 4466.3 nCPM)
- DPP4 (dipeptidyl peptidase 4): (cell type enhanced, 347.6 nCPM)
- DQX1: (cell type enhanced, 44.2 nCPM)
- DYNC2I2 (dynein 2 intermediate chain 2): (cell type enhanced, 154.5 nCPM)
- DYNLRB1: (cell type enhanced, 222.2 nCPM)
- EDF1: (cell type enhanced, 2429.1 nCPM)
- EDN1: (cell type enhanced, 141.9 nCPM)
- EDN2 (endothelin 2): (cell type enhanced, 93.6 nCPM)
- EEF1G: (cell type enhanced, 38.7 nCPM)
- EEIG1: (cell type enhanced, 241.6 nCPM)
- EFHD2: (cell type enhanced, 290.1 nCPM)
- EFNA2: (cell type enhanced, 60.0 nCPM)
- EIF4EBP3 (eukaryotic translation initiation factor 4E binding protein 3): (cell type enhanced, 34.0 nCPM)
- EIF6: (cell type enhanced, 184.9 nCPM)
- ELL3: (cell type enhanced, 2.7 nCPM)
- ELMO3: (cell type enhanced, 87.9 nCPM)
- EMC9: (cell type enhanced, 51.0 nCPM)
- ENPEP: (group enriched, 922.1 nCPM)
- ENPP3: (cell type enhanced, 169.4 nCPM)
- ENPP7: (group enriched, 27.0 nCPM)
- ENSG00000111780: (cell type enhanced, 63.0 nCPM)
- ENSG00000173366: (cell type enhanced, 1.1 nCPM)
- ENSG00000250424: (cell type enhanced, 2.9 nCPM)
- ENSG00000262660: (cell type enhanced, 23.7 nCPM)
- ENSG00000267261: (cell type enhanced, 33.3 nCPM)
- ENSG00000269590: (cell type enhanced, 3.9 nCPM)
- ENSG00000273047: (cell type enhanced, 3.8 nCPM)
- ENSG00000290318: (cell type enhanced, 5.1 nCPM)
- ENTPD2: (cell type enhanced, 55.9 nCPM)
- ENTPD7: (cell type enhanced, 93.4 nCPM)
- ENTPD8 (ectonucleoside triphosphate diphosphohydrolase 8): (group enriched, 167.2 nCPM)
- EPB41L3: (cell type enhanced, 471.9 nCPM)
- EPCAM: (cell type enhanced, 2694.4 nCPM)
- EPHX2: (cell type enhanced, 378.4 nCPM)
- EPN1 (epsin 1): (cell type enhanced, 366.6 nCPM)
- EPS8L3: (cell type enhanced, 330.2 nCPM)
- EPSTI1: (cell type enhanced, 167.2 nCPM)
- ERBB3 (erb-b2 receptor tyrosine kinase 3): (cell type enhanced, 111.6 nCPM)
- ERICH4: (cell type enriched, 190.2 nCPM)
- ESPN: (cell type enhanced, 491.5 nCPM)
- ESRRA: (cell type enhanced, 212.6 nCPM)
- ETFB: (cell type enhanced, 644.9 nCPM)
- ETHE1: (cell type enhanced, 317.2 nCPM)
- ETV7: (cell type enhanced, 20.7 nCPM)
- EXOC3L1: (cell type enhanced, 7.4 nCPM)
- EXOC3L4: (cell type enhanced, 91.0 nCPM)
- EZR (ezrin): (cell type enhanced, 2059.1 nCPM)
- F12: (cell type enhanced, 59.6 nCPM)
- F2RL1: (cell type enhanced, 96.5 nCPM)
- FAAH (fatty acid amide hydrolase): (cell type enhanced, 84.5 nCPM)
- FABP1: (cell type enhanced, 14089.0 nCPM)
- FABP2: (cell type enriched, 5633.9 nCPM)
- FABP6: (cell type enriched, 49086.7 nCPM)
- FADS6: (cell type enhanced, 90.8 nCPM)
- FAHD1: (cell type enhanced, 99.2 nCPM)
- FAHD2A: (cell type enhanced, 64.9 nCPM)
- FAM151A: (group enriched, 469.9 nCPM)
- FAM3A: (cell type enhanced, 117.7 nCPM)
- FAM3B (FAM3 metabolism regulating signaling molecule B): (cell type enhanced, 791.7 nCPM)
- FAM3C: (cell type enhanced, 257.4 nCPM)
- FBLIM1: (cell type enhanced, 268.0 nCPM)
- FBP1: (cell type enhanced, 1019.3 nCPM)
- FBXL12: (cell type enhanced, 75.0 nCPM)
- FBXL15: (cell type enhanced, 157.1 nCPM)
- FBXL6: (cell type enhanced, 30.8 nCPM)
- FCGRT: (cell type enhanced, 1575.5 nCPM)
- FGF19: (group enriched, 14.1 nCPM)
- FLVCR1: (cell type enhanced, 114.3 nCPM)
- FLVCR2: (cell type enhanced, 118.9 nCPM)
- FMO1: (cell type enhanced, 127.0 nCPM)
- FMO4: (cell type enhanced, 68.5 nCPM)
- FMO5: (cell type enhanced, 163.2 nCPM)
- FOXD1: (cell type enhanced, 6.7 nCPM)
- FRMD3: (cell type enhanced, 395.9 nCPM)
- FTH1: (cell type enhanced, 24665.7 nCPM)
- FUCA1: (cell type enhanced, 209.3 nCPM)
- FUOM: (cell type enhanced, 629.7 nCPM)
- FUT2: (cell type enhanced, 213.1 nCPM)
- FUT6: (cell type enhanced, 131.0 nCPM)
- FXYD3: (cell type enhanced, 31.0 nCPM)
- G6PC1: (group enriched, 442.9 nCPM)
- GABARAP: (cell type enhanced, 334.8 nCPM)
- GAL3ST1 (galactose-3-O-sulfotransferase 1): (cell type enhanced, 48.5 nCPM)
- GALK1: (cell type enhanced, 124.4 nCPM)
- GALNT6: (cell type enhanced, 75.9 nCPM)
- GATA5: (cell type enhanced, 45.8 nCPM)
- GBA2 (glucosylceramidase beta 2): (cell type enhanced, 135.0 nCPM)
- GBA3: (cell type enhanced, 525.9 nCPM)
- GBP3: (cell type enhanced, 128.4 nCPM)
- GCHFR: (cell type enhanced, 552.7 nCPM)
- GCNT3: (cell type enhanced, 179.7 nCPM)
- GCNT4: (cell type enhanced, 40.3 nCPM)
- GDA (guanine deaminase): (group enriched, 1690.7 nCPM)
- GDPD2: (cell type enhanced, 88.8 nCPM)
- GFER: (cell type enhanced, 336.4 nCPM)
- GGT1: (cell type enhanced, 49.3 nCPM)
- GGT6: (cell type enhanced, 110.7 nCPM)
- GIPC2 (GIPC PDZ domain containing family member 2): (cell type enhanced, 227.6 nCPM)
- GJB1: (cell type enhanced, 103.2 nCPM)
- GLOD5: (cell type enhanced, 42.9 nCPM)
- GLRX (glutaredoxin): (cell type enhanced, 896.5 nCPM)
- GLTPD2: (group enriched, 55.5 nCPM)
- GLYCTK (glycerate kinase): (group enriched, 100.7 nCPM)
- GNA11: (cell type enhanced, 313.9 nCPM)
- GNG12: (cell type enhanced, 386.0 nCPM)
- GNG5: (cell type enhanced, 314.0 nCPM)
- GOLT1A: (cell type enhanced, 202.0 nCPM)
- GPA33: (cell type enhanced, 297.1 nCPM)
- GPD1: (cell type enhanced, 249.1 nCPM)
- GPR15LG: (cell type enhanced, 327.6 nCPM)
- GPR160: (cell type enhanced, 406.4 nCPM)
- GPR35: (cell type enhanced, 124.5 nCPM)
- GPRIN2: (cell type enhanced, 18.5 nCPM)
- GPT: (cell type enhanced, 130.5 nCPM)
- GRAMD4: (cell type enhanced, 119.6 nCPM)
- GRTP1: (cell type enhanced, 135.7 nCPM)
- GSDMB (gasdermin B): (cell type enhanced, 181.3 nCPM)
- GSDME: (cell type enhanced, 72.5 nCPM)
- GSTA1: (cell type enhanced, 3964.0 nCPM)
- GSTA2: (cell type enhanced, 303.5 nCPM)
- GSTK1: (cell type enhanced, 588.0 nCPM)
- GSTM4: (cell type enhanced, 335.0 nCPM)
- GUCA2A: (group enriched, 12561.5 nCPM)
- GUCA2B: (group enriched, 3100.2 nCPM)
- GUCD1: (cell type enhanced, 154.7 nCPM)
- GUCY2C: (cell type enhanced, 218.7 nCPM)
- H2BC15: (cell type enhanced, 54.1 nCPM)
- H3C12: (cell type enhanced, 127.6 nCPM)
- H4C11: (cell type enhanced, 11.2 nCPM)
- H4C16: (cell type enhanced, 21.8 nCPM)
- HAAO: (group enriched, 262.9 nCPM)
- HACL2: (cell type enhanced, 113.3 nCPM)
- HADH: (cell type enhanced, 337.7 nCPM)
- HADHA: (cell type enhanced, 536.0 nCPM)
- HADHB: (cell type enhanced, 444.6 nCPM)
- HBEGF: (cell type enhanced, 255.8 nCPM)
- HDHD3: (cell type enhanced, 536.5 nCPM)
- HEBP1: (cell type enhanced, 747.5 nCPM)
- HECTD3: (cell type enhanced, 49.3 nCPM)
- HEPH: (cell type enhanced, 297.3 nCPM)
- HHLA2: (group enriched, 691.1 nCPM)
- HID1: (cell type enhanced, 100.7 nCPM)
- HLA-A: (cell type enhanced, 391.9 nCPM)
- HLA-DMA: (cell type enhanced, 153.4 nCPM)
- HLA-DMB: (cell type enhanced, 54.6 nCPM)
- HLA-DQB1: (cell type enhanced, 416.3 nCPM)
- HLA-DRB1: (cell type enhanced, 958.9 nCPM)
- HLA-DRB5: (cell type enhanced, 627.0 nCPM)
- HLA-F: (cell type enhanced, 265.4 nCPM)
- HNF1A: (cell type enhanced, 37.0 nCPM)
- HNF4A: (cell type enhanced, 333.4 nCPM)
- HNF4G: (cell type enhanced, 771.5 nCPM)
- HOXB7 (homeobox B7): (cell type enhanced, 123.8 nCPM)
- HOXC11: (cell type enhanced, 3.2 nCPM)
- HOXD1: (cell type enhanced, 19.6 nCPM)
- HPGD: (cell type enhanced, 600.7 nCPM)
- HRCT1: (cell type enhanced, 60.8 nCPM)
- HRH1: (cell type enhanced, 141.1 nCPM)
- HSD11B2: (cell type enhanced, 308.9 nCPM)
- HSD17B11: (cell type enhanced, 148.2 nCPM)
- HSD17B2: (cell type enhanced, 491.2 nCPM)
- HSD17B8: (cell type enhanced, 55.6 nCPM)
- HSD3B1: (cell type enhanced, 44.6 nCPM)
- HSD3B7: (cell type enhanced, 38.4 nCPM)
- HTATIP2: (cell type enhanced, 257.5 nCPM)
- HTR1D: (cell type enhanced, 10.0 nCPM)
- HTR4: (cell type enhanced, 99.3 nCPM)
- HYI (hydroxypyruvate isomerase (putative)): (cell type enhanced, 204.7 nCPM)
- HYKK: (cell type enhanced, 44.5 nCPM)
- IDNK: (cell type enhanced, 98.9 nCPM)
- IER3IP1: (cell type enhanced, 36.4 nCPM)
- IFI27: (cell type enhanced, 2187.3 nCPM)
- IFI35: (cell type enhanced, 117.0 nCPM)
- IFNLR1: (cell type enhanced, 101.8 nCPM)
- IGBP1 (immunoglobulin binding protein 1): (cell type enhanced, 341.3 nCPM)
- IGSF23 (immunoglobulin superfamily member 23): (cell type enhanced, 76.8 nCPM)
- IGSF9: (cell type enhanced, 27.0 nCPM)
- IHH: (cell type enhanced, 24.2 nCPM)
- IL10RB (interleukin 10 receptor subunit beta): (cell type enhanced, 49.9 nCPM)
- IL17RE: (cell type enhanced, 103.1 nCPM)
- IL22RA1: (cell type enhanced, 93.3 nCPM)
- IL2RG (interleukin 2 receptor subunit gamma): (cell type enhanced, 2.0 nCPM)
- IL32: (cell type enhanced, 4882.8 nCPM)
- INAVA: (cell type enhanced, 212.0 nCPM)
- INPP5J: (cell type enhanced, 72.3 nCPM)
- ISG15: (cell type enhanced, 459.0 nCPM)
- ISOC2: (cell type enhanced, 231.4 nCPM)
- ISX: (cell type enhanced, 32.6 nCPM)
- ITM2C: (cell type enhanced, 607.9 nCPM)
- IYD: (cell type enhanced, 102.1 nCPM)
- JOSD2: (cell type enhanced, 142.3 nCPM)
- KAZALD1: (cell type enhanced, 74.9 nCPM)
- KCNH6: (cell type enhanced, 54.5 nCPM)
- KCNJ13: (cell type enhanced, 119.0 nCPM)
- KCNK5: (cell type enhanced, 241.0 nCPM)
- KCP: (cell type enhanced, 65.9 nCPM)
- KDM8: (group enriched, 48.3 nCPM)
- KHK: (group enriched, 1660.5 nCPM)
- KIAA1671: (cell type enhanced, 377.3 nCPM)
- KIAA2013: (cell type enhanced, 127.5 nCPM)
- KIF12: (cell type enhanced, 54.2 nCPM)
- KIFC3: (cell type enhanced, 295.0 nCPM)
- KLC4: (cell type enhanced, 177.2 nCPM)
- KRT19: (cell type enhanced, 7897.8 nCPM)
- KRT20: (cell type enhanced, 78.9 nCPM)
- KRT8: (cell type enhanced, 5865.2 nCPM)
- KRTCAP3: (cell type enhanced, 158.3 nCPM)
- LAD1: (cell type enhanced, 33.7 nCPM)
- LASP1: (cell type enhanced, 343.9 nCPM)
- LBX2: (cell type enhanced, 5.6 nCPM)
- LCT: (cell type enhanced, 3.1 nCPM)
- LGALS2: (cell type enhanced, 2372.2 nCPM)
- LGALS3: (cell type enhanced, 4003.9 nCPM)
- LGALS3BP: (cell type enhanced, 863.4 nCPM)
